Organism: Schizosaccharomyces pombe
Source: PomBase single-locus phenotype annotations

Genes whose perturbation gives this phenotype (1):
- vba2 (vacuolar amino acid uptake transporter): vba2delta (deletion, Substance quantification) PMID:20944394

Phenotype: decreased valine import
A cellular process phenotype observed in the vegetative growth phase of the life cycle in which the import of valine into the cell occurs to a lower extent than normal.
Identifier: FYPO:0001593
Synonyms: decreased L-valine import; decreased L-valine import across plasma membrane; decreased valine import during vegetative growth; decreased valine import into cell; decreased valine uptake; reduced valine import
Parent terms: is a decreased amino acid import during vegetative growth; is a abnormal valine import
